sphere organelle
Xenopus laevis, Gene Ontology annotations

A nuclear body that is found in the germinal vesicles of amphibian oocytes, and consist of three major parts: a remarkably spherical body about 5-10 pm in diameter, smaller spherical or nearly spherical granules on the surface, and inclusions of various sizes that strongly resemble the surface granules. The parts of the sphere organelle have distinct compositions, including splicing snRNAs and proteins.

Identifier: GO:0071601
Parent terms: is a nuclear body
Aspect: cellular component
Evidence codes: IDA direct assay

Genes annotated directly (1):
- coil.L (coilin L homeolog): located in, IDA PMID:8349728
